Organism: Candidozyma auris
Source: Gene Ontology annotations
Aspect: cellular component
Evidence codes: IEA electronic annotation

Genes annotated directly (1):
- B9J08_003220: located in, IEA

GO term: outer plaque of mitotic spindle pole body
One of three laminate structures that form the mitotic spindle pole body; the outer plaque is in the cytoplasm.
Identifier: GO:0061499
Parent terms: is a outer plaque of spindle pole body; part of mitotic spindle pole body
